# anal sphincter muscle

Organism: Caenorhabditis elegans
Source: WormBase anatomy annotations

a saddle-shaped muscle cell that encircles the intestinal-rectal valve

Genes expressed here (107):
- nhr-207 (Nuclear receptor): WBPaper00036257 | enriched, WBPaper00065841
- cle-1 (Collagen alpha-1(XVIII) chain;Endostatin domain-containing protein;Fibronectin type-III domain-containing protein): WBPaper00004615
- egl-36 (Potassium voltage-gated channel protein egl-36): WBPaper00002849
- gon-14 (HAT C-terminal dimerization domain-containing protein): WBPaper00024213
- ttyh-1 (Protein tweety homolog 1): WBPaper00006525 | enriched, WBPaper00061340
- mlck-1 (Protein kinase domain-containing protein): WBPaper00054992 | enriched, WBPaper00065841
- ctn-1 (Alpha-catulin): WBPaper00037625
- snf-11 (Transporter): WBPaper00027352
- gon-1 (A disintegrin and metalloproteinase with thrombospondin motifs gon-1;Peptidase M12B domain-containing protein): WBPaper00006525 | enriched, WBPaper00065841
- hlh-8 (Twist-related protein): WBPaper00003174 | enriched, WBPaper00061340; WBPaper00065841
- nhr-154 (Nuclear hormone receptor family member nhr-154): WBPaper00036257
- uig-1 (PH domain-containing protein;Protein vav): WBPaper00026657
- sgcb-1 (Beta-sarcoglycan): WBPaper00027104; WBPaper00031003
- pbs-6 (Proteasome subunit beta type-1): uncertain, WBPaper00027104
- dhs-5 (putative oxidoreductase dhs-5): WBPaper00027104 | enriched, WBPaper00065841
- unc-54 (Myosin-4): WBPaper00005281 | enriched, WBPaper00061340
- pat-3 (Integrin beta pat-3): WBPaper00002179
- daf-14 (Smad-related protein daf-14): WBPaper00003883
- frpr-18 (FMRFamide peptide receptor frpr-18): WBPaper00050063
- pat-6 (Paralyzed arrest at two-fold protein 6): WBPaper00005915 | enriched, WBPaper00061340
- unc-97 (LIM domain-containing protein unc-97): WBPaper00003361 | enriched, WBPaper00061340
- kin-18 (Serine/threonine-protein kinase SULU): WBPaper00005033
- ver-3 (Tyrosine-protein kinase receptor ver-3): WBPaper00005430
- sph-1 (MARVEL domain-containing protein): WBPaper00027627
- ari-1.1 (E3 ubiquitin-protein ligase ari-1.1): WBPaper00027075
- sca-1 (Calcium-transporting ATPase): WBPaper00004979
- unc-87 (Protein unc-87): WBPaper00002036 | enriched, WBPaper00061340
- etr-1 (RRM domain-containing protein): WBPaper00003747; WBPaper00038444 | enriched, WBPaper00065841
- myo-3 (Myosin-3): WBPaper00001014 | enriched, WBPaper00061340; WBPaper00065841
- pcm-1 (Protein-L-isoaspartate O-methyltransferase): WBPaper00032321
- scrm-3 (Phospholipid scramblase): uncertain, WBPaper00030839
- cpn-3 (Calponin-homology (CH) domain-containing protein): WBPaper00031003; WBPaper00038444 | enriched, WBPaper00061340
- unc-53 (Adapter protein unc-53;Calponin-homology (CH) domain-containing protein): WBPaper00005353; WBPaper00032514
- ace-1 (Acetylcholinesterase 1): WBPaper00003620 | enriched, WBPaper00065841
- jph-1 (Junctophilin-1): WBPaper00061313 | enriched, WBPaper00061340
- mps-2 (MiRP K channel accessory Subunit): WBPaper00025063
- ergi-2 (Endoplasmic reticulum-Golgi intermediate compartment protein 2): WBPaper00027104
- hlh-2 (Helix-loop-helix protein hlh-2): WBPaper00002826 | enriched, WBPaper00065841
- unc-112 (Protein unc-112): WBPaper00004212
- lim-9 (LIM domain protein;LIM zinc-binding domain-containing protein;Protein espinas): WBPaper00030924 | enriched, WBPaper00061340
- lim-8 (PDZ domain-containing protein): WBPaper00030924
- gly-19 (C-type lectin domain-containing protein): WBPaper00005030 | enriched, WBPaper00065841
- unc-32 (V-type proton ATPase 116 kDa subunit a 1): WBPaper00002318
- endu-1 (Endoribonuclease endu-1): enriched, WBPaper00061340 | uncertain, WBPaper00029055
- srp-2 (Serpin domain-containing protein): WBPaper00006476
- unc-63 (Acetylcholine receptor subunit alpha-type unc-63): WBPaper00038246
- klp-3 (Kinesin-like protein;Kinesin-like protein klp-3): uncertain, WBPaper00002848
- arg-1 (Delta-like protein): WBPaper00029191; WBPaper00034675 | enriched, WBPaper00065841
- ZK795.3 (Brix domain-containing protein ZK795.3): WBPaper00025169
- unc-38 (Acetylcholine receptor subunit alpha-type unc-38): WBPaper00038246
- gsp-4 (Serine/threonine-protein phosphatase PP1-delta): WBPaper00005831
- ikke-1 (Inhibitor of nuclear factor kappa-B kinase epsilon subunit homolog 1): WBPaper00002318
- unc-45 (UNC-45/Cro1/She4 central domain-containing protein): WBPaper00003423; WBPaper00003891
- tni-3 (Troponin I 3): WBPaper00025009 | enriched, WBPaper00061340
- gpa-2 (Guanine nucleotide-binding protein alpha-2 subunit): WBPaper00002707
- T12D8.9 (Protein PFC0760c-like): WBPaper00031003 | enriched, WBPaper00061340
- rep-1 (Rab proteins geranylgeranyltransferase component A 1): WBPaper00032402
- unc-50 (Protein unc-50): WBPaper00031010
- lgc-35 (Gamma-aminobutyric acid receptor subunit beta): WBPaper00046442 | enriched, WBPaper00061340; WBPaper00065841
- unc-15 (Paramyosin): WBPaper00001014
- asm-1 (Sphingomyelin phosphodiesterase 1): WBPaper00006525 | enriched, WBPaper00065841
- lev-11 (Levamisole resistant protein 11;Tropomyosin;Tropomyosin isoforms a/b/d/f;Tropomyosin isoforms c/e): WBPaper00002237 | enriched, WBPaper00061340
- smp-1 (Sema domain-containing protein;Semaphorin-1A): WBPaper00005258
- phaf-1 (PHAF1 protein T01G9.2): WBPaper00066888
- unc-89 (Muscle M-line assembly protein unc-89): WBPaper00024436 | enriched, WBPaper00061340
- F41E7.6 (Choline/carnitine acyltransferase domain-containing protein): WBPaper00005480
- mps-4 (MinK-related peptide, potassium channel accessory subunit protein 4): WBPaper00025063
- dsc-1 (Homeobox protein dsc-1): WBPaper00026870 | enriched, WBPaper00061340
- pha-4 (Defective pharyngeal development protein 4): WBPaper00031983
- unc-68 (Ryanodine receptor): WBPaper00003239
- unc-27 (Troponin I 2): WBPaper00025009; WBPaper00027335
- cca-1 (Voltage-dependent T-type calcium channel subunit alpha): WBPaper00025210
- mua-3 (Transmembrane cell adhesion receptor mua-3): WBPaper00004799
- mig-6 (Papilin): WBPaper00037071 | enriched, WBPaper00061340; WBPaper00065841
- rib-1 (Exostosin-1 homolog): WBPaper00050624
- sgca-1 (CADG domain-containing protein;Dystroglycan-type cadherin-like domain-containing protein): WBPaper00031003 | enriched, WBPaper00065841
- pkc-3 (Protein kinase C-like 3): WBPaper00002989
- fli-1 (Protein flightless-1 homolog): uncertain, WBPaper00030927
- C34F6.10 (Fibronectin type-III domain-containing protein): uncertain, WBPaper00036040
- nfm-1 (FERM domain-containing protein): uncertain, WBPaper00050480
- num-1 (Numb-related protein 1;PID domain-containing protein): WBPaper00004638
- unc-71 (Disintegrin and metalloproteinase domain-containing protein unc-71): WBPaper00005955
- acr-8 (AcetylCholine Receptor): WBPaper00025218
- unc-98 (Zinc finger protein unc-98): enriched, WBPaper00061340 | uncertain, WBPaper00029055
- unc-49 (Gamma-aminobutyric acid receptor subunit beta;Neur_chan_memb domain-containing protein;Neurotransmitter-gated ion-channel ligand-binding domain-containing protein;Neurotransmitter-gated ion-channel transmembrane domain-containing protein;uncharacterized protein): WBPaper00003576 | enriched, WBPaper00065841
- clh-3 (Chloride channel protein;Chloride channel protein clh-3): WBPaper00004423
- nhr-208 (Nuclear Hormone Receptor family): WBPaper00036257 | enriched, WBPaper00065841
- stn-2 (PDZ domain-containing protein): WBPaper00032183 | enriched, WBPaper00061340
- snf-6 (Sodium-dependent acetylcholine transporter): WBPaper00024304
- glb-1 (Globin-like protein): uncertain, WBPaper00032254
- dig-1 (Mesocentin): WBPaper00028377
- unc-52 (Basement membrane proteoglycan;Basement membrane-specific heparan sulfate proteoglycan core protein;Ig-like domain-containing protein): WBPaper00003715 | enriched, WBPaper00065841
- slt-1 (Slit homolog 1 protein): WBPaper00004900
- cah-4 (Alpha-carbonic anhydrase domain-containing protein): WBPaper00035094
- mec-6 (Mechanosensory abnormality protein 6): WBPaper00005591
- itr-1 (Inositol 1,4,5-trisphosphate receptor itr-1): WBPaper00003819
- acs-20 (long-chain-fatty-acid--CoA ligase): WBPaper00035868
- aex-2 (G-protein coupled receptor aex-2): WBPaper00032261 | enriched, WBPaper00061340
- unc-95 (LIM domain-containing protein unc-95): WBPaper00024208 | enriched, WBPaper00061340
- cog-1 (Homeobox domain-containing protein): WBPaper00005610 | enriched, WBPaper00065841
- gly-18 (GLYcosylation related): WBPaper00005030
- R02E4.1 (uncharacterized protein): uncertain, WBPaper00027104
- islo-1 (Interactor with SLO-1): WBPaper00035538 | enriched, WBPaper00061340
- pat-4 (Integrin-linked protein kinase homolog pat-4): WBPaper00005261
- C29F5.1 (START domain-containing protein): WBPaper00034649 | enriched, WBPaper00061340
- pept-2 (Peptide transporter family 2): WBPaper00006186
- nhr-206 (Nuclear receptor): WBPaper00036257

Genes expressed here: WBPaper00006525 (19):
rpl-12, rer-1, tps-1, ced-4, glod-4, W01A11.1, pbrm-1, rbm-26, F33H2.3, gsp-1, erm-1, zyx-1, D2045.9, ptb-1, syx-6, rpl-17, gcc-1, ZC328.3, nhx-8

Genes expressed here: WBPaper00001497 (4):
- hsp-16.1 (Heat shock protein Hsp-16.1/Hsp-16.11)
- hsp-16.41 (Heat shock protein Hsp-16.41)
- hsp-16.2 (Heat shock protein hsp-16.2;SHSP domain-containing protein)
- hsp-16.48 (Heat shock protein Hsp-16.48/Hsp-16.49)

Genes expressed here: WBPaper00005281 (5):
- dpy-22 (Mediator of RNA polymerase II transcription subunit 12)
- mrp-5 (Multidrug resistance-associated protein 5)
- pcs-1 (Glutathione gamma-glutamylcysteinyltransferase)
- R09A8.5 (Protein TEX261)
- R12E2.7 (uncharacterized protein)

Genes expressed here: WBPaper00029055 (5):
blmp-1 ceh-18 dhhc-10 hmbx-1 zfh-2

Genes expressed here: WBPaper00031003 (4):
cri-2, madd-3, T04A6.1, zig-6

Genes expressed here: enriched, WBPaper00061340 (229):
nssp-11, ceh-34, aak-1, nhr-184, bath-41, tns-1, F10G8.8, pat-10, act-3, glb-26, C01G6.2, plp-1, trpa-2, sem-4, ZK1073.2, K05B2.2, adh-1, dsh-2, lag-2, kcnl-1, F46H5.3, Y38F1A.1, ceh-20, C08F1.8, tni-1,
F43B10.1, B0361.11, fbxl-5, sodh-2, K09H11.9, pfn-3, Y20F4.4, mom-2, F57B9.8, sqt-2, C26B9.5, gcs-1, C32D5.4, zig-1, tag-275, kap-1, cyp-33C5, Y40B10A.9, sup-10, cnb-1, fbxb-99, K08C7.7, srd-32, tmd-2, DC2.5,
K11D12.7, bre-3, lect-2, dys-1, F41E6.7, F57B7.2, ckk-1, frpr-2, ipp-5, T05F1.9, C07A9.9, fum-1, trp-2, K09F5.6, F27E5.3, cest-35.2, pat-9, mls-1, srg-40, noca-1, M05D6.9, Y72A10A.1, mlc-3, nhl-1, C44B12.3,
pfd-4, F22E12.3, ptp-1, Y67D8C.9, mlc-2, cpg-3, kvs-1, frpr-17, C14B4.2, dbd-10, hsf-1, F40G9.14, glb-11, clec-148, T13H5.1, srh-177, snap-29, K01A11.1, haf-6, T23B5.3, sqr-1, Y82E9BR.20, slo-1, VM106R.1, hsp-12.2,
klp-11, F32D8.15, aqp-2, snx-27, B0496.11, tmie-1, oac-32, F19G12.11, dmsr-7, cyp-33C12, T10B10.4, F10E9.10, C52A10.3, tbc-12, ptp-3, C44B12.9, B0024.3, frm-2, lst-5, F08G5.3, ric-7, ost-1, B0563.6, C49C8.2, Y34B4A.4,
hum-5, F44A2.5, F07A11.4, Y47G6A.15, mlc-1, F35A5.1, fath-1, acr-16, D1054.9, soem-1, oig-1, exp-1, mlp-1, sru-26, acr-2, F56F10.2, twf-2, clik-1, Y66C5A.1, slcf-2, pqn-48, Y116F11A.6, tnt-2, mbk-2, ncs-3,
irg-8, mtrr-1, egl-15, hil-1, B0285.6, lntl-1, R02E4.2, C13F10.1, C31H1.1, seb-3, vab-8, set-18, H09F14.1, R11G10.3, far-2, him-4, F40H6.5, act-1, anmt-2, trp-1, H10D18.5, F44E5.2, Y102E9.3, noca-2, F37B12.1,
rsu-1, plr-1, cor-1, ZC487.2, fbxc-29, F42E11.3, sma-6, F18A1.7, srr-9, C25D7.5, C08F1.12, sto-4, mpk-1, nrf-5, cyp-23A1, sri-61, sgn-1, nkat-1, unc-44, peli-1, plin-1, W05B10.4, K09F6.5, F44B9.2, ceh-1,
slfl-4, R06A10.4, Y97E10C.1, F23D12.7, unc-120, flap-1, Y47H10A.4, D2092.4, kqt-1, Y73F8A.26, nex-2, F21C10.3, ZK512.11, T27F6.1, mig-2, K03H1.9, F40A3.6, unc-24, unc-1, srt-40, lea-1, C46C11.3, unc-60, unc-96, lec-2,
trx-4, vab-1, frm-1, magi-1

Genes expressed here: enriched, WBPaper00061340; WBPaper00065841 (47):
B0379.1 bus-1 C07D10.1 ccg-1 cex-1 clec-12 cwn-1 D2063.1 egl-20 F01F1.3 F19F10.3 F35B3.7 F35D11.1 F36F2.2 F40F9.10 F49F1.14 F54F12.2 far-1 gei-15 gplb-1 hsp-12.3 insc-1 K11D12.11 M60.4 mig-14
mnp-1 mup-2 nmr-1 nob-1 npr-28 oig-4 php-3 prkl-1 spig-12 sup-9 T01E8.1 test-1 ttn-1 ttr-10 ttr-6 twk-17 unc-82 W03A5.1 W08A12.3 Y59C2A.1 Y71G12B.35 ZC247.2

Genes expressed here: enriched, WBPaper00065841 (134):
- acc-2 (Acetylcholine-gated chloride channel subunit acc-2)
- aff-1 (Cell fusion protein aff-1)
- asp-3 (Aspartic protease 3)
- B0403.3 (uncharacterized protein)
- best-23 (Bestrophin homolog)
- C05D9.3 (Integrin beta epidermal growth factor-like domain-containing protein;putative integrin beta-like protein C05D9.3)
- C09D4.2 (DUF4773 domain-containing protein)
- C15C8.6 (Serpentine Receptor, class Z)
- C16D9.9 (Neuropeptide-Like Protein)
- C17B7.5 (PAW domain-containing protein)
- C17B7.8 (Peptidase_M13 domain-containing protein)
- C18B2.3 (uncharacterized protein)
- C29F7.1 (CHK kinase-like domain-containing protein)
- C32E12.4 (Ubiquitin carboxyl-terminal hydrolase)
- C47E12.12 (uncharacterized protein)
- C48E7.6 (Chondroitin sulfate proteoglycan 4)
- C49A1.10 (MARVEL domain-containing protein)
- C51E3.9 (Methyltransf_11 domain-containing protein)
- cal-1 (Calmodulin-like protein;EF-hand domain-containing protein)
- clc-3 (CLaudin-like in Caenorhabditis)
- clec-102 (C-type lectin domain-containing protein)
- clhm-1 (Calcium homeostasis modulator protein)
- cln-3.3 (Battenin)
- cpna-1 (Copine family protein 1)
- D1022.5 (Dienelactone hydrolase domain-containing protein)
- dct-15 (RGS domain-containing protein)
- drag-1 (Repulsive guidance molecule B homolog drag-1)
- egl-6 (G-protein coupled receptors family 1 profile domain-containing protein)
- emb-9 (Collagen alpha-1(IV) chain)
- epi-1 (Laminin-like protein epi-1)
- F08F3.1 (uncharacterized protein)
- F09D12.2 (Peptidase_M13_N domain-containing protein)
- F15H9.7 (pseudo)
- F20D6.10 (uncharacterized protein)
- F21C10.7 (Ig-like domain-containing protein)
- F28H1.4 (MARVEL domain-containing protein)
- F35F10.14 (T20D4.11-like domain-containing protein)
- F35F10.4 (pseudo)
- F38E1.6 (G-protein coupled receptors family 1 profile domain-containing protein)
- F40H3.3 (uncharacterized protein)
- F41B4.1 (ZM domain-containing protein)
- F41G4.8 (uncharacterized protein)
- F43G6.4 (uncharacterized protein)
- F44G4.6 (Sarcospan)
- F46C5.6 (Serine/threonine-protein phosphatase 4 regulatory subunit 4)
- F49E2.2 (SH3 domain-containing protein)
- F55C12.4 (uncharacterized protein)
- F56D6.16 (pseudo)
- F56D6.17 (pseudo)
- F58H10.1 (Neuropeptide-Like Protein)
- far-6 (Fatty-acid and retinol-binding protein 1)
- fbl-1 (Fibulin-1)
- fbxl-4 (F-box domain-containing protein)
- glb-16 (GLOBIN domain-containing protein)
- his-69 (Putative histone H3.3-like type 3)
- hpo-28 (Major sperm protein)
- hst-3.1 (Sulfotransferase domain-containing protein)
- irld-16 (pseudo)
- K09A9.6 (Aspartyl/asparaginy/proline hydroxylase domain-containing protein)
- K10C2.2 (Gustatory receptor)
- kal-1 (WAP-type 'four-disulfide core)
- ketn-1 (Kettin homolog)
- lact-7 (Beta-lactamase-related domain-containing protein)
- lam-1 (Laminin subunit beta-1)
- lam-2 (Laminin-like protein lam-2)
- lbp-1 (Fatty acid-binding protein homolog 1)
- lbp-2 (Fatty acid-binding protein homolog 2)
- let-2 (Collagen alpha-2(IV) chain)
- linc-1 (ncRNA)
- M02D8.5 (CUB_2 domain-containing protein)
- M05B5.3 (Cytoplasmic protein;Flocculation protein FLO11-like;uncharacterized protein)
- M7.12 (aralkylamine N-acetyltransferase)
- moc-5 (GTP 3',8-cyclase)
- ncs-7 (EF-hand domain-containing protein)
- nep-1 (Neprilysin-1)
- nhr-275 (Nuclear Hormone Receptor family)
- nid-1 (Nidogen)
- npr-35 (G-protein coupled receptors family 1 profile domain-containing protein)
- oac-41 (Acyltransferase)
- pef-1 (Serine/threonine-protein phosphatase with EF-hands pef-1)
- pin-2 (LIM domain-containing protein pin-2)
- pqn-89 (Prion-like-(Q/N-rich)-domain-bearing protein)
- prx-3 (Peroxisomal biogenesis factor 3)
- R01E6.2 (Pepsin inhibitor-3-like repeated domain-containing protein)
- R01E6.7 (DUF19 domain-containing protein)
- R102.7 (pseudo)
- R11G1.7 (Ovule protein)
- sdz-31 (SKN-1 Dependent Zygotic transcript)
- shk-1 (Potassium voltage-gated channel protein shk-1)
- spin-1 (Major facilitator superfamily (MFS) profile domain-containing protein)
- sqv-4 (UDP-glucose 6-dehydrogenase)
- srsx-20 (pseudo)
- srsx-40 (G_PROTEIN_RECEP_F1_2 domain-containing protein)
- sup-18 (Iodotyrosine dehalogenase 1 homolog)
- T03G11.9 (MARVEL domain-containing protein)
- T04B2.3 (Shieldin complex subunit 1)
- T20D4.9 (pseudo)
- T24B8.4 (Flocculation protein FLO11-like;Transcriptional regulator;WH2 domain-containing protein)
- T27A10.6 (uncharacterized protein)
- T28A11.17 (Peptidase_M13 domain-containing protein)
- T28A11.2 (T20D4.11-like domain-containing protein)
- T28A11.25 (T20D4.11-like domain-containing protein)
- tag-68 (Mothers against decapentaplegic homolog)
- trhr-1 (Thyrotropin-releasing hormone receptor)
- tsp-11 (Tetraspanin)
- tsp-8 (Tetraspanin)
- ttr-24 (DUF4150 domain-containing protein;TransThyretin-Related family domain)
- ttr-25 (TransThyretin-Related family domain)
- ttx-3 (LIM/homeobox protein ttx-3)
- twk-12 (TWiK family of potassium channels protein 12)
- twk-16 (Potassium channel domain-containing protein)
- twk-24 (Potassium channel domain-containing protein)
- txt-14 (transcellular chaperone signaling (x)cross tissue)
- unc-22 (Twitchin;non-specific serine/threonine protein kinase)
- W03A5.2 (uncharacterized protein)
- W03G11.3 (Putative alpha-L-fucosidase)
- W05F2.4 (E3 ubiquitin-protein ligase TRIP12;SH2 domain-containing protein;uncharacterized protein)
- W06A7.2 (uncharacterized protein)
- W08D2.13 (ncRNA)
- Y17D7B.7 (pseudo)
- Y19D10B.6 (Peptidase_M13 domain-containing protein)
- Y24F12A.3 (pseudo)
- Y40B10B.1 (Vitelline membrane outer layer protein 1)
- Y47G6A.36 (ncRNA)
- Y4C6B.7 (Activin_recp domain-containing protein)
- Y51A2D.8 (Cysteine proteinase)
- Y53F4A.2 (uncharacterized protein)
- Y55F3BR.6 (SHSP domain-containing protein)
- Y57G11C.40 (DUF19 domain-containing protein)
- Y57G11C.41 (DUF19 domain-containing protein)
- Y6E2A.4 (SUN domain-containing protein)
- ZC449.5 (Proteoglycan 4)
- ZK1321.4 (PDZ domain-containing protein)
- zmp-4 (Hemopexin;Peptidase metallopeptidase domain-containing protein)

Genes expressed here: uncertain, WBPaper00029055 (6):
- daf-19 (RFX-like transcription factor daf-19)
- dmd-10 (Doublesex- and mab-3-related transcription factor dmd-10)
- hbl-1 (C2H2-type domain-containing protein;Hunchback-like protein)
- nhr-63 (Nuclear Hormone Receptor family)
- sdz-12 (Zinc finger protein sdz-12)
- zfp-2 (Zinc finger protein zfp-2)

Identifier: WBbt:0005798
Parent terms: is a smooth muscle; is a enteric muscle
